LINC02004
Homo sapiens, Enrichr library lncHUB lncRNA Co-Expression

Set type: genes whose expression correlates most with the named gene across public RNA-seq samples
Resource: https://amp.pharm.mssm.edu/lnchub/

Genes (100):
- ECI1 (enoyl-CoA delta isomerase 1)
- F8A3 (coagulation factor VIII associated 3)
- NDUFA2 (NADH:ubiquinone oxidoreductase subunit A2)
- GLOD5 (glyoxalase domain containing 5)
- NTHL1 (nth like DNA glycosylase 1)
- COMTD1 (catechol-O-methyltransferase domain containing 1)
- BOLA1 (bolA family member 1)
- PXMP2 (peroxisomal membrane protein 2)
- TIMM10 (translocase of inner mitochondrial membrane 10)
- NAPRT (nicotinate phosphoribosyltransferase)
- MASP2 (MBL associated serine protease 2)
- DUSP23 (dual specificity phosphatase 23)
- ACAD9 (acyl-CoA dehydrogenase family member 9)
- ATP5MK (ATP synthase membrane subunit k)
- EEFSEC (eukaryotic elongation factor, selenocysteine-tRNA specific)
- GPT (glutamic--pyruvic transaminase)
- DDT (D-dopachrome tautomerase)
- GCHFR (GTP cyclohydrolase I feedback regulator)
- C1orf53 (chromosome 1 open reading frame 53)
- RPP21 (ribonuclease P subunit p21)
- MGMT (O-6-methylguanine-DNA methyltransferase)
- ZNF593 (zinc finger protein 593)
- TACO1 (translational activator of cytochrome c oxidase I)
- DHRS4L2 (dehydrogenase/reductase 4 like 2)
- BDH1 (3-hydroxybutyrate dehydrogenase 1)
- MAGIX (MAGI family member, X-linked)
- LAMTOR2 (late endosomal/lysosomal adaptor, MAPK and MTOR activator 2)
- HAAO (3-hydroxyanthranilate 3,4-dioxygenase)
- UQCR10 (ubiquinol-cytochrome c reductase, complex III subunit X)
- RIDA (reactive intermediate imine deaminase A)
- ALG1L1P (ALG1 like 1, pseudogene)
- RNF181 (ring finger protein 181)
- LSMEM2 (leucine rich single-pass membrane protein 2)
- HSPB9 (heat shock protein family B (small) member 9)
- NDUFB7 (NADH:ubiquinone oxidoreductase subunit B7)
- PROC (protein C, inactivator of coagulation factors Va and VIIIa)
- ISOC2 (isochorismatase domain containing 2)
- NR2C2AP (nuclear receptor 2C2 associated protein)
- OCEL1 (occludin/ELL domain containing 1)
- NDUFB4 (NADH:ubiquinone oxidoreductase subunit B4)
- DDTL (D-dopachrome tautomerase like)
- COX17 (cytochrome c oxidase copper chaperone COX17)
- BCL7C (BAF chromatin remodeling complex subunit BCL7C)
- DNAJC17 (DnaJ heat shock protein family (Hsp40) member C17)
- MRPS15 (mitochondrial ribosomal protein S15)
- ROMO1 (reactive oxygen species modulator 1)
- ZNHIT1 (zinc finger HIT-type containing 1)
- NDUFA1 (NADH:ubiquinone oxidoreductase subunit A1)
- HSD17B8 (hydroxysteroid 17-beta dehydrogenase 8)
- RPA3 (replication protein A3)
- MRPL58 (mitochondrial ribosomal protein L58)
- PCYT2 (phosphate cytidylyltransferase 2, ethanolamine)
- PET100 (PET100 cytochrome c oxidase chaperone)
- NDUFA6 (NADH:ubiquinone oxidoreductase subunit A6)
- MRPL55 (mitochondrial ribosomal protein L55)
- C19orf33 (chromosome 19 open reading frame 33)
- BOLA2 (bolA family member 2)
- MRPL11 (mitochondrial ribosomal protein L11)
- UQCRQ (ubiquinol-cytochrome c reductase complex III subunit VII)
- SAC3D1 (SAC3 domain containing 1)
- TPRA1 (transmembrane protein adipocyte associated 1)
- PMVK (phosphomevalonate kinase)
- BLVRB (biliverdin reductase B)
- ACOT6 (acyl-CoA thioesterase 6)
- MRPL24 (mitochondrial ribosomal protein L24)
- PRADC1 (protease associated domain containing 1)
- COX7B (cytochrome c oxidase subunit 7B)
- MRPS22 (mitochondrial ribosomal protein S22)
- HYAL1 (hyaluronidase 1)
- BOLA2B (bolA family member 2B)
- DPM3 (dolichyl-phosphate mannosyltransferase subunit 3, regulatory)
- IL27 (interleukin 27)
- ESPN (espin)
- ACOT4 (acyl-CoA thioesterase 4)
- HPR (haptoglobin-related protein)
- AGXT (alanine--glyoxylate aminotransferase)
- BOLA2-SMG1P6 (BOLA2-SMG1P6 readthrough)
- MIX23 (mitochondrial matrix import factor 23)
- CPTP (ceramide-1-phosphate transfer protein)
- FUOM (fucose mutarotase)
- TIMM8A (translocase of inner mitochondrial membrane 8A)
- MTX1 (metaxin 1)
- NR1I3 (nuclear receptor subfamily 1 group I member 3)
- NDUFS6 (NADH:ubiquinone oxidoreductase subunit S6)
- ST20-MTHFS (ST20-MTHFS readthrough)
- COX6B1 (cytochrome c oxidase subunit 6B1)
- DCXR (dicarbonyl and L-xylulose reductase)
- AURKAIP1 (aurora kinase A interacting protein 1)
- TMEM223 (transmembrane protein 223)
- CHCHD10 (coiled-coil-helix-coiled-coil-helix domain containing 10)
- COMMD4 (COMM domain containing 4)
- NDUFB1 (NADH:ubiquinone oxidoreductase subunit B1)
- MTHFS (methenyltetrahydrofolate synthetase)
- RPL26L1 (ribosomal protein L26 like 1)
- APOC3 (apolipoprotein C3)
- SLC27A5 (solute carrier family 27 member 5)
- SLC25A10 (solute carrier family 25 member 10)
- MRPL22 (mitochondrial ribosomal protein L22)
- APOC4 (apolipoprotein C4)
- HINT2 (histidine triad nucleotide binding protein 2)
